# response to cisplatin

Organism: Rattus norvegicus
Source: Gene Ontology annotations
Aspect: biological process
Evidence codes: IEA electronic annotation; IEP expression pattern; ISO sequence orthology

Any process that results in a change in state or activity of a cell or an organism (in terms of movement, secretion, enzyme production, gene expression, etc.) as a result of a cisplatin stimulus.

Genes annotated directly (9):
- Abcc2 (ATP binding cassette subfamily C member 2): acts upstream of or within, ISO
- Bcl2a1 (BCL2-related protein A1): involved in, IEP PMID:24277158
- Xpa (XPA, DNA damage recognition and repair factor): involved in, IEP PMID:19035288
- Nfkbiz (NFKB inhibitor zeta): involved in, IEA; ISO
- Bok (BCL2 family apoptosis regulator BOK): involved in, IEP PMID:24277158
- Bid (BH3 interacting domain death agonist): involved in, IEP PMID:24277158
- Xpc (XPC complex subunit, DNA damage recognition and repair factor): involved in, IEP PMID:19035288
- Bik (BCL2-interacting killer): involved in, IEP PMID:24277158
- Fxn (frataxin): involved in, IEP PMID:18809400

Further genes annotated to more specific terms (5):
Hmox1, Timeless, Rad51, Slc31a1, Ddx11

Identifier: GO:0072718
Parent terms: is a response to chemical
Child terms with annotated genes: cellular response to cisplatin (5)
